# steroid biosynthetic process (GO:0006694)

Organism: Mus musculus
Source: miEAA, GO Annotations indirect mature

microRNAs (5):
- mmu-miR-17-5p
- mmu-miR-26a-5p
- mmu-miR-297a-5p
- mmu-miR-329-3p
- mmu-miR-362-3p
